hsa-let-7a
Homo sapiens, Harmonizome dataset TargetScan Predicted Nonconserved microRNA Targets

Link: http://www.targetscan.org/cgi-bin/targetscan/vert_70/targetscan.cgi?mirg=hsa-let-7a
Set type: microRNA
Association: target gene-microRNA associations predicted using nonconserved miRNA seed sequences
Measurement: association by computational motif search

Genes (130):
PRR23A ESR2 ZCCHC9 ZBP1 ARG2 VIRMA PARS2 SIGLEC14 CYP4F2 FMO4 PLPP5 ABT1 ATG10 TNFSF10 PUS7L C18ORF21 ZNF215 POLQ IL22RA1 ZNF343 ZNF10 ZNF763 POM121L12 FAM20A ZNF792
RPL36A SIGLEC5 RBM19 TSEN34 STAG3 DOK3 RMI2 PLA2G2F ST7L DDTL MUC4 CRTAM TMEM144 LHCGR BTN2A1 AMACR SDR42E1 IFT80 CTPS2 MRM1 SSX4 SSX4B FNDC9 STARD4 SSX5
AGXT2 PARP16 RGPD6 RGPD8 VPS33A RFT1 SLC25A40 PKD1L2 SSX7 SPRYD7 RGPD5 CD80 ZNF587 RPL34 ROBO4 GPIHBP1 TRMT10A DIP2A MMS22L H2BC18 UGT3A1 STARD9 TMEM132E-DT AGBL1 XG
MC2R TEPSIN FBXW4 DYNC2LI1 KIF27 ZNF268 ODF2L MAN2A2 PRIM2 ZC3HAV1 SUOX ZNF417 C3orf38 PABIR3 KRT5 DARS2 NUGGC USB1 ZNF577 PLCXD1 BLOC1S1 NOTCH2NLA CCL16 CDIN1 NAT14
TEKT4P2 ABHD14B CASZ1 H6PD RSKR NUDT15 WDR73 DAPK2 SMARCAD1 ACTMAP SLC35A2 RBM12B CDKAL1 FMO2 TFEC DTX3L ANAPC13 PDLIM7 TMEM167A HNRNPUL1 GPAT3 CDH1 MIMS1 PLGLB1 PLGLB2
GOLGA6L9 EMB RFWD3 DCN AURKA
